Phenotype: adenohypophysis development
Species: Danio rerio
Database: ZFIN single-gene phenotypes, by affected structure or process
Description: The progression of the adenohypophysis over time from its initial formation until its mature state. The adenohypophysis is the anterior part of the pituitary. It secretes a variety of hormones and its function is regulated by the hypothalamus.
Identifier: GO:0021984
Synonyms: adenophysis development; anterior pituitary development; anterior pituitary gland development
Parent terms: is a animal gross anatomical part developmental process; part of pituitary gland development
Child terms with annotated genes: adenohypophysis morphogenesis (5); somatotropin secreting cell differentiation (2); prolactin secreting cell differentiation (3); corticotropin hormone secreting cell differentiation (3)
Aspect: biological process

Genes whose perturbation gives this phenotype (3):
- boc (BOC cell adhesion associated, oncogene regulated): (process quality) boc<ty54z/ty54z> ZDB-PUB-101201-47
- eya1 (EYA transcriptional coactivator and phosphatase 1): (paedomorphic growth) eya1<t22744/t22744> ZDB-PUB-060210-12; (paedomorphic growth) eya1<tm90b/tm90b> ZDB-PUB-060210-12; (disrupted) eya1<t22744/t22744> ZDB-PUB-040202-1
- rax (retina and anterior neural fold homeobox): (disrupted) rx3<t25327/t25327> ZDB-PUB-070330-27

Further genes annotated to more specific terms (6):
gli3, gli2b, gli1, gli2a, dmrta2, fgf3
